Organism: Homo sapiens
Source: GTRD 20.06 (part 2 of 2)
Method: at least one ChIP-seq meta-cluster of the factor in the promoter, -1000 to +100 bp from the transcription start site

Bound genes, continued:
KLRD1, KLRK1, KMT5B, KPNA1, KPNA5, KRABD5, KRCC1, KRI1, KRR1, KRTAP5-8, KRTCAP2, KTI12, LAIR1, LAMP2, LAMTOR2, LAMTOR4, LAMTOR5, LAMTOR5-AS1, LANCL2, LAP3, LARS2, LASP1, LAT, LAT2, LATS1,
LATS2, LBH, LCK, LCP1, LCT-AS1, LDAH, LDC1P, LDHA, LDLRAD4, LDLRAP1, LEMD3, LETM2, LGALS1, LGALS2, LGALS8, LHPP, LIAS, LIG4, LILRB1, LIMA1, LIMD2, LIMK1, LIMK2, LIN54, LIN7C,
LINC-PINT, LINC00467, LINC00471, LINC00494, LINC00680, LINC00877, LINC00881, LINC00886, LINC01089, LINC01128, LINC01132, LINC01353, LINC01399, LINC01409, LINC01431, LINC01435, LINC01485, LINC01531, LINC01623, LINC01635, LINC01686, LINC01770, LINC01962, LINC02028, LINC02090,
LINC02174, LINC02202, LINC02227, LINC02236, LINC02352, LINC02363, LINC02391, LINC02392, LINC02446, LINC02453, LINC02482, LINC02541, LINC02579, LINC02642, LINC02739, LINC02863, LINC02909, LINC02980, LINC03011, LINS1, LIPT1, LITAF, LITATS1, LIX1L-AS1, LLPH,
LLPH-DT, LMAN2, LMBR1, LMF2, LMNA, LMNB1, LMNB1-DT, LMNTD2, LNCATV, LNPEP, LOC100130612, LOC100289230, LOC100506235, LOC100507053, LOC101926907, LOC101927588, LOC101927702, LOC101928008, LOC101929270, LOC101929566, LOC101929609, LOC101929698, LOC105369728, LOC105370489, LOC105370532,
LOC105370777, LOC105371734, LOC105371773, LOC105372705, LOC105374971, LOC105375878, LOC105376314, LOC122526780, LOC124900246, LOC124900339, LOC124900375, LOC124900406, LOC124900414, LOC124900430, LOC124900558, LOC124901405, LOC124902280, LOC124903031, LOC124904631, LOC124904890, LOC124904983, LOC124905170, LOC127814295, LOC388282, LONP2,
LPIN2, LPXN, LRCH3, LRFN4, LRIG1, LRP4-AS1, LRPAP1, LRPPRC, LRR1, LRRC14, LRRC28, LRRC32, LRRC34, LRRC40, LRRC46, LRRC49, LRRC71, LRRC8C, LRRC8C-DT, LRRC8D, LRSAM1, LSM14A, LSM5, LSM8, LSP1,
LST1, LTA4H, LTAP1, LTB4R, LTO1, LTV1, LUC7L2, LUZP1, LY9, LY96, LYN, LYRM4, LYRM7, LYSMD1, LZIC, LZTR1, MAD1L1, MAD2L1, MAD2L1BP, MAFK, MAGEF1, MAGOHB, MAL2, MALAT1, MALSU1,
MALT1, MAN1C1, MAN2C1, MAP1LC3B, MAP2K2, MAP3K12, MAP3K21, MAP3K7, MAP4, MAPK1, MAPK14, MAPK7, MAPKAP1, MAPKAPK5, MAPKAPK5-AS1, MAPKBP1, MARCHF2, MARCHF7, MARK4, MARS2, MASTL, MAT2A, MAT2B, MATR3, MAVS,
MAX, MAZ, MBD2, MBD6, MBLAC2, MBNL1, MBTPS1, MBTPS2, MCCC1, MCCC2, MCFD2, MCL1, MCRIP2, MCTS2, MDC1, MDH1, MDH1B, MDH2, MDM2, MDM4, MED1, MED18, MED20, MED21, MED22,
MED23, MED26, MED27, MED29, MED7, MED9, MEGF8, MEMO1, MEPCE, METAP1D, METAP2, Metazoa_SRP, METTL13, METTL15, METTL17, METTL25, METTL26, METTL2B, METTL4, METTL6, METTL8, METTL9, MEX3C, MFAP1, MFAP3,
MFF, MFF-DT, MFN1, MFNG, MFSD11, MFSD8, MGAT1, MGAT5, MGME1, MGP, MGRN1, MGST3, MIA2, MIA2-AS1, MICOS10, MICOS10-DT, MICOS13, MICU2, MIDEAS, MIDN, MINCR, MIPEP, MIR1538, MIR17HG, MIR181A2HG,
MIR191, MIR2113HG, MIR22HG, MIR23A, MIR27A, MIR3142HG, MIR3143, MIR3153, MIR3190, MIR320A, MIR3667HG, MIR3678, MIR3912, MIR3913-1, MIR3928, MIR3939, MIR4425, MIR4435-2HG, MIR4437, MIR4449, MIR4453HG, MIR4482, MIR4487, MIR4522, MIR4638,
MIR4706, MIR4754, MIR5087, MIR5091, MIR5188, MIR5696, MIR6068, MIR6083, MIR609, MIR6781, MIR6813, MIR6871, MIR7845, MIR933, MIS12, MIS18A, MIS18BP1, MITD1, MIX23, MKKS, MKNK2, MLC1, MLEC, MLH1, MMADHC,
MMS19, MMS22L, MMUT, MNAT1, MNT, MOB1A, MOB3A, MOCS2, MOCS2-DT, MOCS3, MOGS, MON2, MORC3, MOSPD3, MPC1, MPC2, MPG, MPHOSPH8, MPHOSPH9, MPI, MPLKIP, MPPE1, MPRIP, MRFAP1L2, MRM1,
MRM2, MRM3, MRPL10, MRPL11, MRPL12, MRPL13, MRPL16, MRPL17, MRPL18, MRPL19, MRPL22, MRPL24, MRPL3, MRPL30, MRPL32, MRPL35, MRPL37, MRPL39, MRPL4, MRPL40, MRPL42, MRPL44, MRPL46, MRPL47, MRPL51,
MRPL52, MRPL53, MRPL54, MRPL57, MRPS10, MRPS11, MRPS12, MRPS14, MRPS16, MRPS18B, MRPS18C, MRPS21, MRPS22, MRPS23, MRPS24, MRPS25, MRPS26, MRPS27, MRPS35, MRPS5, MRPS6, MRPS7, MRRF, MRTFA, MRTO4,
MS4A15, MSANTD2, MSANTD2-AS1, MSH2, MSH3, MSI2, MSTO1, MT-CYB, MT-ND4, MT-ND4L, MT-RNR1, MT-RNR2, MT-TF, MT-TR, MT-TV, MTA3, MTBP, MTCH2, MTERF3, MTF2, MTG2, MTHFD1, MTHFD2, MTIF2, MTLN,
MTMR2, MTMR4, MTMR8, MTMR9, MTO1, MTREX, MTRF1L, MTRFR, MTTP, MTX1, MTX3, MXI1, MYBBP1A, MYC, MYCBP2, MYEF2, MYEOV, MYL12-AS1, MYL12A, MYL12B, MYL6, MYL6B, MYL6B-AS1, MYLIP, MYNN,
MYO19, MYO1C, MYO9A, MYO9B, MYOM2, MYOM3, MYRF, MYSM1, MZB1, MZF1, MZT2A, N4BP1, N4BP2L2, NAA35, NABP1, NADK, NAE1, NAGA, NAGLU, NANOS3, NANP, NAPA, NAPRT, NAPSB, NARS1,
NASP, NAT10, NBAS, NBEAL2, NBN, NBR1, NCAPD2, NCAPG, NCAPH2, NCBP2, NCBP2AS2, NCBP3, NCF2, NCLN, NCOA3, NCOA4, NCOA7, NCOR1, NCR3, NDC1, NDC80, NDUFA10, NDUFA11, NDUFA12, NDUFA2,
NDUFA7, NDUFA9, NDUFAF3, NDUFAF4, NDUFAF5, NDUFAF6, NDUFB1, NDUFB3, NDUFB5, NDUFB6, NDUFB7, NDUFB9, NDUFC2, NDUFC2-KCTD14, NDUFS2, NDUFS3, NDUFS4, NDUFS5, NDUFS7, NDUFV3, NEAT1, NEK4, NELFA, NELFE, NEU1,
NFAT5, NFATC1, NFATC3, NFATC4, NFE2, NFE2L1, NFE2L2, NFKB2, NFKBIA, NFKBID, NFKBIZ, NFX1, NFYC, NGRN, NHEJ1, NIBAN3, NIN, NINJ1, NINJ2-AS1, NIP7, NKAPP1, NKD1, NKG7, NLE1, NMB,
NMD3, NME1, NME1-NME2, NME5, NME6, NME7, NMNAT1, NMRK1, NMT1, NMT2, NOB1, NOC2L, NOC4L, NOL10, NOL12, NOL4L, NOL9, NOLC1, NOP14, NOP16, NOP2, NOP53, NOP58, NORAD, NOSIP,
NOXA1, NPAT, NPM1, NPM3, NPR3, NPW, NR1H3, NR2F6, NR3C1, NRAV, NRBF2, NRDE2, NRG4, NRL, NRSN2-AS1, NSA2, NSFL1C, NSL1, NSMAF, NSRP1, NSUN2, NSUN3, NSUN6, NT5C, NTMT1,
NUCB2, NUCLEOLIN, NUDCD1, NUDT1, NUDT14, NUDT16L2P, NUDT19, NUDT9, NUF2, NUFIP1, NUFIP2, NUP133, NUP155, NUP205, NUP214, NUP37, NUP58, NUP85, NUP88, NUTF2, NXF1, OAZ1, OCSTAMP, ODAD1, OGA,
OGFOD2, OGG1, OGT, OIP5-AS1, OMA1, OPA1, ORAI3, ORC5, OS9, OSGIN2, OSTF1, OTUB1, OTUD5, P2RY10, P2RY8, P4HA1, PABPC1, PABPC4, PACSIN2, PAF1, PAFAH1B2, PAFAH2, PAK4, PALB2, PALD1,
PAPOLA, PAPSS1, PARG, PARK7, PARN, PARP1, PARP16, PARPBP, PAXIP1, PAXIP1-DT, PBK, PBRM1, PCAT7, PCBP1, PCBP1-AS1, PCBP2, PCDH1, PCDHGA11, PCED1B, PCF11, PCM1, PCMTD1, PCNA, PCYT1A, PDAP1,
PDCD11, PDCD7, PDE4A, PDE6D, PDIA6, PDRG1, PDSS2, PDXK, PEAK3, PELI1, PELP1, PELP1-DT, PEMT, PES1, PEX12, PEX13, PEX39, PFDN4, PFKFB2, PFKFB3, PFKFB3-AS1, PGBD4, PGGT1B, PGK1, PGLS-DT,
PGS1, PHB1, PHC2, PHC3, PHF12, PHF13, PHF19, PHIP, PHRF1, PHTF2, PHYH, PI16, PI4KA, PIAS1, PIAS2, PIAS3, PICALM, PIDD1, PIERCE2, PIGB, PIGBOS1, PIGG, PIGK, PIGL, PIGN,
PIGT, PIGV, PIGW, PIGX, PIH1D1, PIK3CA, PIK3R3, PIKFYVE, PIM1, PIM2, PIMREG, PIPOX, PJA2, PJVK, PKIG, PKM, PKN2, PLA1A, PLAA, PLAC8, PLAG1, PLAUR, PLCG1, PLCXD2, PLD3,
PLEC, PLEK, PLEKHA8, PLEKHG1, PLEKHG2, PLGRKT, PLK3, PLOD3, PLPBP, PLXDC1, PLXNC1, PMAIP1, PML, PMPCB, PMS2P4, PNN, PNO1, PNP, PNPT1, PNRC1, PNRC1-DT, POLD3, POLDIP2, POLDIP3, POLE,
POLH, POLI, POLQ, POLR1A, POLR1B, POLR1E, POLR2B, POLR2C, POLR2E, POLR2H, POLR2I, POLR3A, POLR3B, POLR3D, POLR3E, POLR3F, POLR3G, POMP, PON1, POP1, POP7, POR, POU2F2, PPA2, PPCDC,
PPFIBP2, PPHLN1, PPIA, PPID, PPM1A, PPM1D, PPM1F, PPM1G, PPM1M, PPP1CA, PPP1CC, PPP1R10, PPP1R15A, PPP1R15B, PPP1R16B, PPP1R2, PPP1R3E, PPP1R42, PPP1R8, PPP2R1A, PPP2R3B, PPP2R5A, PPP2R5E, PPP3CB-AS1, PPP4R3A,
PPP4R3B, PPP4R3B-DT, PPP6R1, PRANCR, PRCD, PRDM1, PRDM2, PRDX1, PRELID1, PRH1, PRH1-PRR4, PRICKLE3, PRIM1, PRIMPOL, PRKAG1, PRKAR1B, PRKAR1B-AS1, PRKCI, PRKD2, PRKRA, PRMT1, PRMT2IP, PRPF18, PRPF31, PRPF39,
PRPF39-DT, PRPF40B, PRPSAP1, PRR11, PRR13, PRR14, PRR4, PRR5, PRR5-ARHGAP8, PRR5L, PRRG2, PRRT2, PSAP, PSD4, PSEN1, PSIP1, PSMA2, PSMA3-AS1, PSMA5, PSMB1, PSMB8, PSMB8-AS1, PSMB9, PSMC1, PSMC2,
PSMC3IP, PSMC3P1, PSMD12, PSMD13, PSMD14, PSMD14-DT, PSMD2, PSMD3, PSMD5, PSMD7, PSMD7-DT, PSMD8, PSME3, PSMF1, PTCD1, PTCD2, PTCD3, PTCH1, PTDSS1, PTDSS2, PTEN, PTGES3, PTGR2, PTK2, PTK2B,
PTMA, PTPA, PTPN1, PTPN11, PTPN12, PTPN18, PTPN2, PTPN22, PTPN7, PTPRC, PTRHD1, PTS, PTTG1, PUF60, PUM1, PUM3, PURA, PUS10, PVT1, PWP1, PWWP2A, PXMP2, PXN-AS1, PYGB, PYGO2,
PYM1, PYROXD1, QPCTL, QRICH1, R3HCC1L, RAB11A, RAB11FIP1, RAB14, RAB21, RAB24, RAB27A, RAB30, RAB33B, RAB33B-AS1, RAB3GAP2, RAB4B, RAB5IF, RABGEF1, RABGGTB, RAC2, RACK1, RAD1, RAD18, RAD23A, RAD50,
RAD51, RAD51B, RAD52, RAD9A, RAD9B, RAE1, RAF1, RAI1, RALBP1, RALY, RAMAC, RANBP1, RANBP2, RANBP6, RANBP9, RAP1GAP2, RAP1GDS1, RAP2B, RAPGEF6, RASA1, RASAL2, RASAL2-AS1, RASGRP2, RASSF5, RASSF7,
RAVER1, RBBP6, RBM12, RBM14, RBM14-RBM4, RBM15, RBM17, RBM18, RBM23, RBM25, RBM26, RBM26-AS1, RBM28, RBM34, RBM39, RBM42, RBM47, RBM4B, RBM8A, RBMX, RBMX2, RBP1, RBPJ, RCN3, RCOR1,
RCSD1, RDH10, RDM1, RECQL4, RELCH, REPIN1, REPS1, RERE, RESF1, RETSAT, REV3L, REXO4, RFC2, RFC3, RFC5, RFT1, RFWD3, RFXANK, RGL2, RGS1, RGS14, RGS16, RGS2, RGS5, RGS9,
RHBDD1, RHBDF1, RHBDF2, RHEB, RHEBL1, RHEX, RHNO1, RHOA, RHOB, RHOF, RHOH, RIBC1, RIDA, RIF1, RILPL2, RIMOC1, RIN1, RIN3, RINT1, RIOX1, RIT1, RMC1, RMDN1, RMDN3, RMI1,
RMI2, RMND1, RMND5B, RN7SKP114, RN7SKP127, RN7SKP9, RN7SL1, RN7SL2, RN7SL473P, RN7SL521P, RN7SL525P, RN7SL555P, RN7SL692P, RN7SL832P, RNA5SP146, RNA5SP155, RNA5SP283, RNASE4, RNASEH1, RND1, RNF10, RNF121, RNF139, RNF139-DT, RNF14,
RNF149, RNF166, RNF167, RNF168, RNF185, RNF19B, RNF220, RNF32, RNF34, RNF38, RNF4, RNF44, RNFT1, RNFT1-DT, RNGTT, RNPC3, RNPC3-DT, RNU1-1, RNU1-19P, RNU1-2, RNU11, RNU2-17P, RNU2-37P, RNU2-63P, RNU4-1,
RNU4-2, RNU4-38P, RNU4-75P, RNU5A-1, RNU5B-1, RNU5B-4P, RNU5D-1, RNU5E-1, RNU6-1, RNU6-1276P, RNU6-610P, RNU6-92P, RNU7-1, RNU7-27P, RNU7-38P, RNVU1-14, RNVU1-15, RNVU1-2, RNVU1-21, RNVU1-26, RNVU1-27, RNVU1-28, RNVU1-2A, RNVU1-3, RNVU1-34,
RNVU1-4, RNVU1-6, RNY3, RNY3P11, RO60, RPA2, RPAIN, RPAP2, RPE, RPGRIP1, RPGRIP1L, RPL10, RPL10A, RPL11, RPL12, RPL13, RPL13A, RPL14, RPL17, RPL17-C18orf32, RPL18, RPL18A, RPL19, RPL22L1, RPL23,
RPL23A, RPL23AP79, RPL26, RPL27, RPL27A, RPL28, RPL29, RPL3, RPL30, RPL30P12, RPL31, RPL32, RPL34, RPL34-DT, RPL35, RPL36, RPL36A, RPL36A-HNRNPH2, RPL37A, RPL37A-DT, RPL38, RPL39, RPL4, RPL41, RPL5,
RPL6, RPL7, RPL7A, RPL7AP74, RPL7L1, RPL8, RPL9, RPL9P24, RPLP0, RPLP1, RPLP2, RPN1, RPRD2, RPS11, RPS12, RPS13, RPS14, RPS15, RPS15A, RPS15AP29, RPS16, RPS17, RPS18, RPS19, RPS2,
RPS20, RPS24, RPS25, RPS25P7, RPS26, RPS26P9, RPS27, RPS28, RPS29, RPS3, RPS4X, RPS4XP16, RPS5, RPS6, RPS6KA1, RPS6KB1, RPS7, RPS8, RPS9, RPTOR, RPUSD2, RRAGA, RRM2, RRM2B, RRN3,
RRP1, RRP15, RRP8, RSBN1, RSL24D1, RSPO2, RSRP1, RTF2, RTN4, RTTN, RUSF1, RUSF1-DT, RUVBL1-AS1, RWDD2B, S100A2, S100A4, S100A5, SACK1D, SAE1, SAFB, SAFB2, SAMSN1, SAP18, SAR1A, SARAF,
SARS2, SASS6, SAT1, SAT1-DT, SAV1, SAXO1, SBDS, SBF2, SBNO1, SC5D, SCAF11, SCAMP1, SCAMP1-AS1, SCAMP4, SCAMP5, SCARF1, SCARNA13, SCARNA16, SCARNA2, SCAT1, SCFD1, SCFD2, SCIMP, SCLY, SCN1B,
SCO1, SCP2, SCRIB, SDAD1, SDC3, SDCBP, SDCBP2-AS1, SDCCAG8, SDE2, SDHAF1, SDHC, SDHD, SDS, SEC13, SEC14L1, SEC22B, SEC23B, SEC31A, SEC61A1, SEC61G, SEC61G-DT, SEC62, SECISBP2, SECISBP2L, SELENOF,
SELENOH, SELENOI, SELENOT, SELENOW, SELPLG, SEMA4A, SEMA6A, SEMA7A, SENP2, SEPTIN1, SEPTIN9, SERAC1, SERF2, SERP1, SERTAD1, SESN3, SETD3, SETD4, SETD9, SF1, SF3A3, SF3B2, SF3B3, SF3B4, SFPQ,
SFT2D1, SFT2D3, SFTA2, SFXN5, SGF29, SGMS1, SH2B1, SH2B2, SH2B3, SH2D3C, SH3BP1, SH3BP2, SH3GL1, SH3TC1, SHLD1, SHPRH, SHQ1, SIAE, SIDT1, SIGIRR, SIGLEC17P, SIGLECL1, SIKE1, SIL1, SIN3B,
SINHCAF, SIPA1, SIPA1L1, SIRPB1, SIRT1, SKA2, SKA3, SKIC2, SKIL, SKP1, SLA, SLAMF1, SLAMF7, SLBP, SLC12A2, SLC12A2-DT, SLC15A4, SLC16A1, SLC16A13, SLC16A3, SLC16A7, SLC17A5, SLC1A4, SLC1A5, SLC20A1,
SLC20A2, SLC22A20P, SLC23A2, SLC24A1, SLC25A11, SLC25A12, SLC25A16, SLC25A23, SLC25A3, SLC25A4, SLC25A46, SLC25A51, SLC26A11, SLC27A4, SLC27A5, SLC2A1, SLC2A1-DT, SLC2A5, SLC30A9, SLC33A2, SLC35A2, SLC35A3, SLC35A5, SLC35B1, SLC35B4,
SLC35F6, SLC35H1, SLC37A2, SLC38A10, SLC38A2, SLC39A10, SLC39A11, SLC39A13, SLC39A6, SLC39A9, SLC3A2, SLC43A2, SLC44A3, SLC44A3-AS1, SLC4A1AP, SLC4A4, SLC50A1, SLC5A3, SLC60A1, SLC71A2, SLC7A7, SLC9A1, SLC9A7, SLFN11, SLFN13,
SLIRP, SLTM, SLU7, SLX4IP, SMAD2, SMAD3, SMAD4, SMARCA2, SMARCA5, SMARCAD1, SMARCAD1-DT, SMARCAL1, SMARCC1, SMARCC2, SMARCD2, SMC1A, SMDT1, SMG1, SMG5, SMG6, SMG8, SMIM14, SMIM14-DT, SMIM15, SMIM19,
SMNDC1, SMPD1, SMPD4, SNAP23, SNAP29, SNAPC3, SNF8, SNHG1, SNHG10, SNHG11, SNHG12, SNHG15, SNHG16, SNHG17, SNHG19, SNHG20, SNHG25, SNHG29, SNHG3, SNHG32, SNHG5, SNHG7, SNHG8, SNORA13, SNORA14B,
SNORA16A, SNORA21, SNORA24, SNORA26, SNORA50C, SNORA57, SNORA73A, SNORA78, SNORD101, SNORD104, SNORD118, SNORD12C, SNORD13, SNORD15A, SNORD25, SNORD26, SNORD27, SNORD3J, SNORD42B, SNORD43, SNORD45C, SNORD46, SNORD48, SNORD49A, SNORD53,
SNORD53B, SNORD54, SNORD55, SNORD58B, SNORD59A, SNORD60, SNORD95, SNRNP35, SNRNP40, SNRNP48, SNRNP70, SNRPB2, SNRPD1, SNRPD2, SNRPD3, SNTB2, SNX1, SNX15, SNX16, SNX17, SNX5, SNX8, SOCS1, SOD1, SORBS1,
SORL1, SORL1-AS1, SOS1, SOX12, SP100, SP140, SP2, SP3, SPA17, SPAG16, SPAG5, SPAG8, SPAG9, SPATA1, SPATA13-AS1, SPATA33, SPATA4, SPCS3, SPDL1, SPECC1, SPESP1, SPHK2, SPNS1, SPNS3, SPRED2,
SPRTN, SPRY2, SPRYD4, SPTAN1, SPTLC1, SPTY2D1, SQSTM1, SRBD1, SRCAP, SRD5A1, SRFBP1, SRGAP3, SRGN, SRP14, SRP14-DT, SRRM1, SRRT, SRSF1, SRSF10, SRSF11, SRSF2, SRSF3, SRSF5, SRSF7, SS18,
SS18L2, SSBP2, SSR1, SSTR5-AS1, SSX2IP, ST13, ST3GAL1, ST3GAL4, ST3GAL6, ST6GAL1, STAG2, STAG3L3, STAG3L4, STAG3L5P, STAM, STAM-DT, STAP1, STARD10, STAT3, STAT4, STEEP1, STIM1, STING1, STIP1, STK10,
STK11IP, STK16, STK17B, STK35, STK38L, STK4, STK4-DT, STMN1, STRADB, STRAP, STRIP1, STRN3, STT3B, STX16, STX16-NPEPL1, STX8, STXBP3, STXBP4, STXBP5, STYXL1, SUB1, SUDS3, SUGCT, SUGT1, SUGT1-DT,
SULF2, SUMO1, SUN2, SUPT4H1, SUPT5H, SUPT7L, SVIP, SWI5, SYAP1, SYMPK, SYNCRIP, SYNE2, SYNE3-AS1, SYT7, SYT9-AS1, TAB1, TAB3, TACC1, TACO1, TADA1, TADA2B, TADA3, TAF1, TAF10, TAF11,
TAF12, TAF13, TAF1C, TAF1D, TAF2, TAF4, TAF5, TAF6, TAF7, TAF8, TAGLN2, TANK, TAOK1, TAOK3, TARBP2, TARS2, TAS1R1, TASL, TATDN1, TATDN2, TATDN3, TBC1D1, TBC1D14, TBC1D22A, TBC1D2B,
TBCB, TBCC, TBCCD1, TBCD, TBILA, TBKBP1, TBL1X, TBL1XR1, TBL3, TBP, TCAM1P, TCEA2, TCERG1, TCF3, TCF4, TCF7, TCHP, TCL1A, TCP1, TCTA, TDG, TECR, Telomerase-vert, TENT4A, TENT4B,
TERC, TERF1, TERF2, TET2, TEX22, TFAM, TFAP2E-AS1, TFEB, TFPT, TFRC, TG, TGDS, TGFB1, TGM5, TGS1, TH2LCRR, THADA, THAP1, THAP10, THAP2, THAP9, THAP9-AS1, THBS3, THBS4, THEM4,
THOC2, THOC5, THTPA, THUMPD3, TIAL1, TICAM1, TICAM2, TIFA, TIGD4, TIGD7, TIMM10B, TIMM17A, TIMM22, TIMM23B, TIMM29, TIMM8B, TIMMDC1, TIMP1, TIPARP, TIPIN, TJAP1, TK1, TK2, TLE3, TLE4,
TLNRD1, TLR1, TM2D1, TM2D2, TM4SF19-AS1, TMBIM1, TMBIM4, TMBIM6, TMC5-AS1, TMC6, TMCO1, TMED1, TMED10, TMED9, TMEM101, TMEM11, TMEM11-DT, TMEM115, TMEM123, TMEM123-DT, TMEM126A, TMEM127, TMEM138, TMEM147-AS1, TMEM167B,
TMEM168, TMEM179B, TMEM18, TMEM186, TMEM187, TMEM208, TMEM209, TMEM229B, TMEM230, TMEM232, TMEM237, TMEM242, TMEM245, TMEM248, TMEM250, TMEM254, TMEM260, TMEM266-AS1, TMEM267, TMEM39B, TMEM41B, TMEM62, TMEM65, TMEM68, TMEM69,
TMEM79, TMEM91, TMEM92, TMEM97, TMOD1, TMPO, TMPO-AS1, TMPOP2, TMSB10, TMTC2, TNC, TNF, TNFAIP3, TNFAIP8, TNFRSF10A, TNFRSF10A-DT, TNFRSF10B, TNFRSF10D, TNFRSF14, TNFRSF17, TNFRSF21, TNFSF14, TNFSF9, TNIP1, TNNI2,
TNPO1, TNPO2, TNPO3, TNRC18, TNRC6B, TNRC6C, TOB1, TOB1-AS1, TOB2, TOM1L2, TOMM20, TOMM22, TOMM40, TOMM5, TOMM6, TOP2B, TOP3B, TOP6BL, TOPBP1, TOR1AIP1, TOR1AIP2, TOR3A, TP53, TP63, TPCN1,
TPD52L2, TPGS1, TPI1, TPI1P2, TPK1, TPM3, TPM4, TPST1, TPT1, TPTE2-AS1, TRA2A, TRA2B, TRABD, TRAF3IP2-AS1, TRAF3IP3, TRAF7, TRAFD1, TRAJ11, TRAJ12, TRAJ47, TRAJ7, TRAK1, TRAK2, TRAPPC12, TRAPPC4,
TRCR1, TREX1, TRIAP1, TRIM13, TRIM28, TRIM33, TRIM4, TRIM40, TRIM41, TRIM46, TRIM5, TRIP11, TRIP6, TRIR, TRMT1, TRMT10A, TRMT10C, TRMT11, TRMT13, TRMT2A, TRNT1, TRUB2, TSACC, TSC1, TSC22D1,
TSC22D2, TSC22D3, TSC22D4, TSFM, TSG101, TSGA10, TSLIG3B, TSNAX, TSNAX-DISC1, TSNAX-DT, TSPAN18, TSPAN32, TSPYL1, TSPYL2, TSPYL4, TSTD3, TTC13, TTC17, TTC21B, TTC23, TTC24, TTC3, TTC31, TTC33, TTC38,
TTC4, TTC41P, TTC5, TTC8, TTC9C, TTI2, TTYH3, TUBA1B, TUBA1C, TUBA4A, TUBB, TUBB4B, TUBD1, TUBGCP3, TUBGCP5, TUFM, TULP3, TUT1, TXLNA, TXNDC17, TXNDC9, TXNIP, TYMS, TYW2, TYW3,
TZMP1, UBA1, UBA3, UBA6, UBA6-DT, UBAC2, UBAC2-AS1, UBAP2, UBAP2L, UBB, UBC, UBE2D1, UBE2D2, UBE2E1, UBE2H, UBE2I, UBE2M, UBE2W, UBL5, UBOX5, UBOX5-AS1, UBQLN1-AS1, UBQLN4, UBR3, UBR7,
UBTD1, UBXN2A, UBXN8, UCHL5, UFC1, UGGT2, UGP2, UHRF2, UIMC1, UNC45A, UNC50, UNC5B, UPF2, UPF3A, UPF3B, UQCC2, UQCC5, UQCC6, UQCRB, UQCRB-AS1, UROD, USE1, USO1, USP16, USP20,
USP22, USP28, USP3-AS1, USP30, USP32, USP34, USP34-DT, USP39, USP47, USP48, USP49, USP54, USP9X, USPL1, UTS2B, VAMP1, VAMP8, VANGL1, VDAC2, VDAC3, VIPAS39, VMA12, VMP1, VPREB1, VPS13B,
VPS13B-DT, VPS25, VPS29, VPS41, VPS51, VPS52, VPS72, VPS8, VRTN, VTA1, VTRNA1-1, VTRNA1-2, VWA1, WAS, WASF2, WBP4, WDPCP, WDR1, WDR11, WDR11-DT, WDR12, WDR24, WDR27, WDR33, WDR37,
WDR4, WDR47, WDR53, WDR55, WDR5B, WDR5B-DT, WDR6, WDR70, WDR73, WDR74, WDR75, WDR77, WDR89, WHR1, WIPF1, WNK1, WNT1, WNT10B, WRAP53, WRNIP1, WSB1, WT1-AS, WWOX, WWP2, XIST,
XNDC1N, XPC, XPNPEP3, XPO5, XPO6, XPOT, XRN2, XXYLT1, XYLT1, YARS1, YARS2, YBX1, YIPF2, YIPF6, YIPF7, YJU2B, YME1L1, YOD1, YTHDC1, YWHAB, YWHAE, YWHAQ, YWHAZ, YY1, Y_RNA,
ZAR1L, ZBED11, ZBED3, ZBED3-AS1, ZBED4, ZBTB1, ZBTB25, ZBTB3, ZBTB35, ZBTB37, ZBTB38, ZBTB4, ZBTB45, ZC3H10, ZC3H12A, ZC3H12D, ZC3H4, ZC3H6, ZC3H7A, ZC3H7B, ZC3HAV1, ZC3HC1, ZCCHC10, ZCCHC17, ZCCHC24,
ZCCHC7, ZCCHC8, ZCCHC9, ZCRB1, ZCWPW1, ZDHHC4, ZDHHC7, ZFAND3, ZFAS1, ZFC3H1, ZFHX2, ZFP3-DT, ZFP36, ZFP69B, ZFPL1, ZGPAT, ZKSCAN1, ZKSCAN2, ZKSCAN2-DT, ZKSCAN3, ZKSCAN4, ZKSCAN5, ZMIZ1, ZMYM1, ZMYM3,
ZMYM4, ZMYM5, ZNF106, ZNF107, ZNF141, ZNF142, ZNF148, ZNF174, ZNF18, ZNF181, ZNF19, ZNF207, ZNF211, ZNF221, ZNF224, ZNF226, ZNF23, ZNF230, ZNF230-DT, ZNF24, ZNF254, ZNF264, ZNF271P, ZNF28, ZNF280C,
ZNF295-AS1, ZNF3, ZNF317, ZNF321P, ZNF333, ZNF334, ZNF337-AS1, ZNF341, ZNF345, ZNF346, ZNF350, ZNF367, ZNF398, ZNF414, ZNF425, ZNF430, ZNF431, ZNF432, ZNF436, ZNF436-AS1, ZNF468, ZNF48, ZNF490, ZNF500, ZNF501,
ZNF529, ZNF529-AS1, ZNF551, ZNF552, ZNF557, ZNF561, ZNF561-AS1, ZNF574, ZNF580, ZNF581, ZNF585A, ZNF587, ZNF596, ZNF598, ZNF599, ZNF609, ZNF611, ZNF614, ZNF622, ZNF623, ZNF627, ZNF644, ZNF646, ZNF652-AS1, ZNF66,
ZNF668, ZNF671, ZNF689, ZNF692, ZNF692-DT, ZNF700, ZNF717, ZNF721, ZNF747, ZNF747-DT, ZNF75A, ZNF76, ZNF767P, ZNF773, ZNF785, ZNF790, ZNF791, ZNF8, ZNF8-DT, ZNF8-ERVK3-1, ZNF805, ZNF821, ZNF827, ZNF83, ZNF837,
ZNF850, ZNF850-DT, ZNF91, ZNFX1, ZNHIT1, ZNHIT2, ZNRD2, ZP3, ZPBP2, ZPR1, ZSCAN12, ZSCAN16-AS1, ZSCAN21, ZSCAN30, ZSCAN31, ZSCAN32, ZSCAN5A, ZSCAN5A-AS1, ZSWIM3, ZSWIM7, ZSWIM8, ZW10, ZWILCH, ZZEF1, ZZZ3

Factor: CBFB (core-binding factor subunit beta)
